Organism: Drosophila melanogaster
Source: Gene Ontology annotations
Aspect: biological process
Evidence codes: IGI genetic interaction; IMP mutant phenotype

Genes annotated directly (17):
- Cf2 (Chorion factor 2): involved in, IMP PMID:20520827
- fln (flightin): involved in, IMP PMID:20220848
- CG14260 (uncharacterized protein): involved in, IMP PMID:20220848
- wupA (wings up A): involved in, IMP PMID:7781915
- fliI (flightless I): involved in, IMP PMID:20220848
- Mhc (Myosin heavy chain): involved in, IMP PMID:17546092
- Obsc (Obscurin): involved in, IMP PMID:20220848
- ebd2 (earthbound 2): involved in, IMP PMID:21399610
- spdi (split discs): involved in, IMP PMID:20220848
- ewg (erect wing): involved in, IGI with pan PMID:22028028
- ebd1 (earthbound 1): involved in, IMP PMID:21399610
- cora (coracle): involved in, IMP PMID:20220848
- hts (hu li tai shao): involved in, IMP PMID:20220848
- CG8578 (uncharacterized protein): involved in, IMP PMID:20220848
- coro (Coronin): involved in, IMP PMID:20220848
- sing (singles bar): involved in, IMP PMID:25797154
- Sply (Sphingosine-1-phosphate lyase): involved in, IMP PMID:12702658

GO term: adult somatic muscle development
The process whose specific outcome is the progression of the adult somatic muscle over time, from its formation to the mature structure.
Identifier: GO:0007527
Parent terms: is a somatic muscle development
